# MEXAZOLAM

Organism: Homo sapiens
Source: Probes & Drugs

Targets (16):
- GABRA1 (gamma-aminobutyric acid type A receptor subunit alpha1): positive allosteric modulator
- GABRA2 (gamma-aminobutyric acid type A receptor subunit alpha2): positive allosteric modulator
- GABRA3 (gamma-aminobutyric acid type A receptor subunit alpha3): positive allosteric modulator
- GABRA4 (gamma-aminobutyric acid type A receptor subunit alpha4): positive allosteric modulator
- GABRA5 (gamma-aminobutyric acid type A receptor subunit alpha5): positive allosteric modulator
- GABRA6 (gamma-aminobutyric acid type A receptor subunit alpha6): positive allosteric modulator
- GABRB1 (gamma-aminobutyric acid type A receptor subunit beta1): positive allosteric modulator
- GABRB2 (gamma-aminobutyric acid type A receptor subunit beta2): positive allosteric modulator
- GABRB3 (gamma-aminobutyric acid type A receptor subunit beta3): positive allosteric modulator
- GABRD (gamma-aminobutyric acid type A receptor subunit delta): positive allosteric modulator
- GABRE (gamma-aminobutyric acid type A receptor subunit epsilon): positive allosteric modulator
- GABRG1 (gamma-aminobutyric acid type A receptor subunit gamma1): positive allosteric modulator
- GABRG2 (gamma-aminobutyric acid type A receptor subunit gamma2): positive allosteric modulator
- GABRG3 (gamma-aminobutyric acid type A receptor subunit gamma3): positive allosteric modulator
- GABRP (gamma-aminobutyric acid type A receptor subunit pi): positive allosteric modulator
- GABRQ (gamma-aminobutyric acid type A receptor subunit theta): positive allosteric modulator
